VAPA (Homo sapiens): relations recorded in MSigDB transcription factor motif sets

VAPA has its expression controlled by JUN; MAX; MYB; MYC; NFE2; SMAD4; TFCP2.